Phenotype: utilization of nitrogen source: increased (urea)
Species: Saccharomyces cerevisiae S288C
Database: Saccharomyces Genome Database phenotype annotations
Parent terms: is a utilization of nitrogen source: increased

Genes whose perturbation gives this phenotype (1):
- DUR3 (Dur3p): reduction of function, classical genetics PMID:28185458
